Enolase deficiency type 4
Homo sapiens, Enrichr library Rare Diseases AutoRIF Gene Lists

Set type: genes associated with a disease
Resource: https://amp.pharm.mssm.edu/geneshot/

Genes (40):
AIF1, BAX, BDNF, C3, CA1, CA3, CACNA1C, CASP8, CCL2, CCN2, CCR2, CD14, CHL1, DLG4, DMD, ENO1, FGF2, FGFR1, FYN, GDNF, GFAP, GFRA1, GHSR, GPT, HBA1,
IL10, IL6, MKI67, MSTN, NES, P2RX7, PCNA, PLG, PPARGC1A, RET, SRC, TBR1, TLR3, TLR4, TLR9
